muscular dystrophy-dystroglycanopathy type B2
Xenopus tropicalis, Alliance of Genome Resources disease annotations

A muscular dystrophy-dystroglycanopathy type B that has material basis in homozygous or compound heterozygous mutation in the POMT2 gene on chromosome 14q24.3.

Identifier: DOID:0112380
Synonyms: congenital muscular dystrophy-dystroglycanopathy with impaired intellectual development, type B2; congenital muscular dystrophy-dystroglycanopathy with mental retardation, type B2; congenital muscular dystrophy, POMT2-related; MDDGB2; MUSCULAR DYSTROPHY-DYSTROGLYCANOPATHY (CONGENITAL WITH IMPAIRED INTELLECTUAL DEVELOPMENT), TYPE B, 2; MUSCULAR DYSTROPHY-DYSTROGLYCANOPATHY (CONGENITAL WITH INTELLECTUAL DISABILITY), TYPE B2
Parent terms: is a autosomal recessive disease; is a muscular dystrophy-dystroglycanopathy type B; is a intellectual disability
Evidence codes: IEA electronic annotation

Associated genes (1):
- pomt2 (protein-O-mannosyltransferase 2): implicated via orthology, IEA based on POMT2 (Hsa)
